ZC3H3
Homo sapiens, Enrichr library Enrichr Submissions TF-Gene Coocurrence

Set type: genes that most often occur with a transcription factor in gene lists submitted by users
Resource: http://amp.pharm.mssm.edu/Enrichr

Genes (299):
ABR, ACOT7, ACTB, ACTN1, ACTN4, ADAP1, ADRM1, AGAP1, AGO2, AGRN, AHDC1, AHNAK, ANK1, ANKRD11, ARHGAP39, ARHGAP45, ARHGDIA, ARID1A, ARID3A, ARID5B, AURKB, BAIAP2, BANP, BCAR1, BCL3,
BCL6, BCL9L, BHLHE40, BRD2, BRD4, BSG, BTG2, CABIN1, CACNA1A, CASZ1, CBFA2T3, CCDC88C, CCND3, CD82, CDKN1A, CEBPB, CELSR1, CHD6, CHD7, CHERP, CIC, CITED2, CLCN7, CMIP, COL18A1,
COL4A2, COLEC11, CPNE1, CPSF1, CREBBP, CROCC, CSNK1G2, CTDSP2, CTSD, CUX1, DAB2IP, DDIT4, DDOST, DDR2, DGKZ, DHRS3, DHX8, DLC1, DLGAP4, DNPEP, DOT1L, DPYSL2, DTX2, DUSP1, DUSP6,
EEF2, EEIG1, EFNA2, EGR1, EHD1, ENO1, EPN1, ERF, FANCA, FASN, FBRS, FBRSL1, FLNB, FOS, FOXK1, FOXO3, FOXP4, FSCN1, FYN, GAA, GADD45B, GAPDH, GDF15, GIT1, GNAS,
GNB2, GPI, GRINA, GRN, GSDMD, GSE1, HDAC4, HDAC7, HGS, HHAT, HIVEP3, HMGA1, HOOK1, HOOK2, HPCAL1, HSPB1, HSPG2, HYAL1, ID3, IER2, IGF1R, IGF2R, INF2, INTS1, IQSEC1,
IRS2, ITM2C, ITPK1, ITPKB, ITPR3, JARID2, JUN, JUNB, JUND, JUP, KDM4B, KDM6B, KHSRP, KIFC2, KLC2, KLF10, KLF6, KMT2B, LAMA5, LFNG, LMNA, LRIG1, LRP1, LRP5, LTBP4,
LY6E, MAD1L1, MAP1S, MAP3K11, MAP7D1, MAPK8IP3, MARCKSL1, MED15, MEF2D, MELTF, MGRN1, MIDN, MKNK2, MLF2, MRPS12, MRTFA, MYC, MYH9, MYO9B, NAPSA, NAV1, NAV2, NCOA3, NCOR2, NDRG1,
NEURL1, NFATC1, NFIC, NFIX, NOL6, NOTCH1, NPPC, NR5A1, PAK4, PDPK1, PFKFB3, PIEZO1, PIGQ, PIGU, PIM3, PIP5K1C, PITRM1, PKM, PKN1, PLEC, PLXNA1, PLXNB2, PLXND1, PML, PNPLA6,
POLR1G, POLR2A, PRG2, PRKAR1B, PRKCD, PRKCSH, PRNP, PRR12, PRRC2A, PSAP, PTBP1, PTP4A3, PTPN23, PUF60, PXDN, RAB40C, RAI1, RALGDS, RAPGEF1, RARA, RASA3, RERE, REXO1, RFX1, RHBDF2,
RHOB, RIN3, RPS6KA2, RPTOR, RREB1, RUNX1, RXRA, SBNO2, SCRIB, SEC14L1, SEMA4B, SEMA4D, SEPTIN9, SETD1A, SF3A2, SGK1, SH3BP2, SH3GL1, SH3PXD2A, SIPA1L3, SLC12A7, SLC2A1, SLC43A2, SLC45A4, SLC7A5,
SMAD3, SMARCA4, SMIM29, SOCS3, SORL1, SPEN, SQSTM1, SRC, SRCAP, SREBF1, SRRM2, ST3GAL1, STAT3, STK40, SVIL, TBCD, TCF7L2, TIAM1, TINAGL1, TLE3, TNK2, TNRC18, TNS1, TNS3, TRAF3,
TRAPPC9, TRIB1, TRIM8, TRIO, TTYH3, TUBB, TXNIP, UBR4, ULK1, VEGFA, VIM, VPS28, VPS37B, WIZ, ZC3H4, ZFHX3, ZFP36, ZFP36L1, ZFP36L2, ZFPM1, ZMIZ1, ZMIZ2, ZMYND8, ZYX
